Golgi to vacuole transport
Homo sapiens, Harmonizome dataset GO Biological Process Annotations 2023

The directed movement of substances from the Golgi to the vacuole. (Gene Ontology, GO_0006896)

Link: http://amigo.geneontology.org/amigo/term/GO_0006896
Set type: biological process
Association: gene-biological process associations from curated gene annotations
Measurement: association by literature curation

Genes (18):
ANKFY1, AP1G1, AP1G2, AP3D1, AP4M1, ASB15, CCDC91, CLN3, EHD3, GAK, LAMP1, LAPTM5, RBSN, SORT1, VPS52, VPS54, VTI1A, VTI1B
